ZNF829 (zinc finger protein 829)
Homo sapiens, ChEA3 tissue library, ovary

Content: genes co-expressed with the factor in samples of this tissue

Co-expressed genes (300):
ZNF585B OPHN1 KLRD1 BTBD19 MAB21L3 TMEM192 PCDHA4 SLC35E3 RPAP2 TRMT9B RP11-814E24.1 KIAA1328 ZNF382 ADAMTSL3 HNRNPA1P54 MIPOL1 FAM221A AC073065.3 TBC1D8B HTN1 SAG ZNF66 FAM228B CCDC125 ASB3
GABPB2 BLOC1S6 IGHVII-30-43 CYB5R5 FRK DPPA4 ASTN2 NDUFV3 FSIP2 AC092933.4 NOPCHAP1 KCNE4 CYSLTR1 ZNF26 BTBD7P1 CLN5 CFAP69 KCNJ15 NECTIN4-AS1 L2HGDH GNRHR2 ZNF875 KCNK6 CCDC122 AL691477.1
ZNF506 TMEM45A LRMDA TOGARAM2 STK33 NUPR1 MORC4 ASPA NEGR1 RASEF MYLK3 EFCAB11 BORCS8 SSTR2 AC007347.1 AC144838.2 AL354828.2 ACTR3BP2 AGO3 ATXN3 ZNF260 FAM241A C12orf76 REXO1L1P CDKL5
SOD2 NANOG ZNF273 ZBTB8A EPB41L4A MTRFR ZNF529 TRAPPC2 ARMC10 TRIM72 CTB-159G17.3 SKINT1L YIPF4 SEPTIN7P2 MPLKIP ZNF713 SPPL2A HLA-DQA1 ZNF570 LRRC57 LYRM7 WDPCP AC004824.1 AC004824.2 RP11-74M13.4
METTL2B ZNF766 SLC38A6 RILPL2 ZNF253 ZNF101 RP11-59E19.3 AP4S1 ZNF100 CFAP92 ZSCAN30 ZNF568 ADAMTS4 AC073333.1 ZNF445 MTCO1P49 HELB ZBTB25 MRPS17P1 AC131263.1 PEX26 LYRM4 MROH7 CCDC169 PDE12
PCSK5 TMEM212 CT476828.21 CT476828.5 RP11-44M6.3 ZNF571 CCT6B MORN3 RP11-484L7.2 AC073657.1 PARP15 KCNJ6 PEAK1 ZNF556 RP11-286N22.8 TSPAN10 ZNF844 GATAD1 ZNF397 RP11-749H20.3 IFT81 USHBP1 PIPSL ZC3H11D ZNF607
NPM1P40 ODF2L IGHVII-20-3 NME7 SERTAD4BP CEACAM22P POU2AF1 HINFP C17orf75 HOOK3 MPV17L MTCYBP15 KPNA5 C4orf36 MTND2P7 DMC1 ARSG SLC4A1APP2 RPS6KA5 ABCC9 SH2D3A P2RX5-TAX1BP3 AC090154.1 APOL4 CFAP53P1
ATP9B TCAF2 AL596220.1 HLA-V ZNF519 AC009060.1 RP11-740C1.2 SFT2D2 CACNA1A PSG2 DUX4L19 ADCY2 TAF8 ACTR3C SCAI AC018717.2 TIGD1 MTND2P20 LSAMP RP11-566K19.12 CHP2 KCNB1 PPP1R26P3 B4GALNT2 CA5A
ZNF283 ATP10B MTND5P17 PGBD4 CYP3A5 ZNF321P DMAC2L USP8 AC084121.17 THUMPD1 RP3-499B10.3 MROH4P LDHAL6CP CFAP251 RP11-124L9.2 MTND2P33 ZNF426 ABRAXAS1 CCNT2P1 MTCO1P47 ZKSCAN3 MPIG6B AC008565.1 AL645728.1 TCEANC2
MTND6P2 CT476828.20 MTND6P15 MPTX1 ZNF765 INTU CTA-369K23.1 CSTPP1 SLC9A4 ZNF471 ZNF37BP TACC2 RP11-953B20.2 ZNF420 SPTLC3 NEDD4 RP1-76C18.1 ADAM32 MTND2P4 GDPGP1 RP11-307A17.2 HHLA2 ATP6V0A2 ZNF7 ORAI2
ZNF562 FGF13 ZNF774 ACADSB PABPC1P12 ATAD3C ZNF268 MTCO1P48 RP11-536P16.3 NEFMP1 AC093826.1 ZNF383 CYB5R4 RP11-193H5.7 SHC4 MTND2P13 CRYBB2P1 DCAF10 ZNF969P RP11-68D16.2 MTCYBP12 C2orf15 CACNA1D MTND2P15 MTND2P22
TRAPPC3L ZNF566 FBXO48 AL132640.1 TSLIG3C MTCO3P39 RP11-111M22.2 ZNF250 UBXN2A ZNF793 ZNF791 RP11-536C10.3 RCN2 SGO1P2 MTND6P14 RP11-335L23.2 ZNF670-ZNF695 ROCK1P1 RP11-234B24.5 IGHVII-44-3 MED28 HHLA1 RP11-1217F2.17 ZNF124 AC156455.2
